Organism: Homo sapiens
Source: Enrichr library Rummagene kinases
Set type: gene sets mined from supplementary tables of open-access papers
Resource: https://rummagene.com/

Genes (385):
ZFAND2B, TMEM45A, CAMK1D, MAOA, CTSC, ACTG1, LAMA4, BIN3, SFRP1, ENG, PTGIS, STAT3, SLC1A2, SLCO2B1, ADM, VASN, C1QTNF1, PNN, APOL4, GBE1, ARHGEF3, PLXND1, SHISA5, ACVRL1, CUEDC1,
MGST1, HGF, MPDU1, F3, AKR1C1, TP53RK, DISC1, MT-ND2, INSYN2B, CD38, MMP28, PTH1R, ADH1C, SPRTN, ACER3, DCLK1, EPHB1, OSMR, AKR1A1, APOL2, SERTAD4, PTPRS, RARRES1, NTRK2, RAB26,
CDON, ME1, HK2, ADAMTSL2, LTBR, DUSP4, NPPC, SLC44A2, KCNE4, PDE10A, MUS81, SCARA3, EPHA6, STARD8, STK10, BIN1, MT-ND5, IGFBP6, PLCXD3, CCL2, PPM1G, PPP1CA, RNASEK, SLC38A4, CCBE1,
BMX, FGF10, EYA1, CYGB, IL18, ST3GAL1, CSRP1, SLC14A2, ST6GAL2, TC2N, RPLP0P6, KLHL25, SREBF1, PDGFRB, ADH1B, MYL6, TCIRG1, ZBTB7C, NAPRT, LRP1B, TNFRSF1A, NQO1, KCNQ1, CXCL12, SYNE3,
CCL13, BCAR3, PALMD, NCKAP5L, ADAMTS19, KAZN, TBX18, ITPRID1, LDLR, CDO1, TRIM13, GPD2, POC1A, PKDCC, FBXO2, ELANE, CFAP161, ASS1, DNPEP, CACNA2D3, TRPM3, APOL3, ARPC5, TMEM100, FBLIM1,
NALCN, DHRS3, A4GALT, SEPTIN9, STEAP4, CMTM7, SCARA5, THRB, LRRC23, MARCHF3, CXCL1, PAMR1, ANGPTL2, NAMPT, NFATC4, BHLHE40, RELB, CHST11, C1GALT1, NFYB, FMNL1, HIC1, DOCK2, ADA, NGFR,
MRGPRF, RAB13, LGALS2, NAV3, SLC19A3, HILPDA, LDHA, C7, CWC25, HDAC1, NR4A3, CNTNAP2, CSF1, GRIK1, IGFBP4, CHD3, PHF1, POLR2E, IRF1, FGF7, GNAO1, CHL1, ROBO3, STEAP1, MT-CYB,
CENPO, CYB5A, RET, PLAUR, ABCC3, MT-ND4L, ASAP3, TP53I11, APLNR, LRTM1, MTHFR, NR4A2, ADAM22, MAP3K8, RPS6KL1, LSAMP, PTPRD, EPHX1, TNFRSF19, GADD45B, GTF2IRD1, STUM, FST, FAM227B, SLC24A3,
CDC7, GRXCR2, ADAMTS4, SYN3, NR4A1, MT2A, MIDN, C3, RASSF9, FBLN1, KCND3, BCL9L, DRAP1, ARID3A, FAM184A, KIAA1671, POU5F1, TAF6L, SLC4A3, ST8SIA1, PTCHD1, PPL, PLAU, KANK2, PPARG,
FADS3, PAM16, NECAB3, POU5F1B, STEAP1B, PNRC1, TOM1, ATP1B3, TNFSF14, FADS2, BTG1, FLOT1, AKR1C4, PDE1C, CDH18, NIT2, LSP1, CXCL2, FAM50A, UNC5D, NMT1, DDIT3, RNF24, GPRC5A, SELENBP1,
TRIM47, PIM1, AIFM2, SQSTM1, PLA2G2A, NOVA1, EPS8L2, CXCL3, PGF, EHBP1, ADH1A, BLVRB, PGM5, ABHD14B, APOL1, ST3GAL5, GPC3, MPZL1, MT-ND3, ANKRD33B, CDC42EP2, COL24A1, CHRDL2, MT-ND4, PCOLCE,
EPHB6, POR, RASD1, LYSMD2, G0S2, SLC25A25, NR2F1, RNF212B, PTGFR, LSS, COL6A2, PLAC9, TLE3, ACKR3, PTGIR, SERPINE3, PIR, FAIM2, GNA14, PLCB1, DDX39A, RIGI, ABCB11, ADAMTS17, GRID2,
CD248, RGR, EFEMP1, CCL8, TRIP10, FGFR4, PRKAA1, GLIS2, S100A10, SHMT1, TRABD, NRP1, LRP4, MLXIPL, HK1, SH3BP2, MCRS1, CDC42EP4, CEMIP2, ID2, TSBP1, PRICKLE1, RIPOR3, ST3GAL4, HAS2,
ZFP36, IGDCC4, SLIT3, PHYHIPL, ARHGAP6, NABP1, LMNA, THAP7, FBLN2, CNTN5, TXNDC9, TXNRD1, TNFAIP2, BCL3, BANK1, IL18R1, DOCK8, UBXN8, TIMP3, MT1X, PHGDH, TLCD2, MT-ND1, AP1B1, MTSS2,
PGAP4, FADS1, CATSPERB, CCDC69, BMPER, PLEKHG6, MT-CO2, RPLP0, CFD, VEGFD, AKR1C3, G6PD, ACE2, RNF122, CPXM1, APBB1IP, ABCC1, NGF, RASSF5, PLXNB1, SOCS3, MARCKSL1, TMEM150C, PGD, LRP1,
PTP4A2, ARHGAP15, CCL11, ZNF385B, EDNRB, AKR1C2, CERS3, LARP6, HES1, SCD

Set: PMC9528698-NIHMS1835045-supplement-Supp Table 21 7.Xlsx-Control TTN-Gene TTN
Study: PMC9528698
